microRNA set: TMEM188
Species: Homo sapiens
Database: miEAA, NPInter mature

microRNAs (1):
- hsa-miR-92a-1-5p
